GO term: nucleotide binding
Species: Danio rerio
Database: Gene Ontology annotations
Description: Binding to a nucleotide, any compound consisting of a nucleoside that is esterified with (ortho)phosphate or an oligophosphate at any hydroxyl group on the ribose or deoxyribose.
Identifier: GO:0000166
Parent terms: is a nucleoside phosphate binding; is a heterocyclic compound binding
Child terms with annotated genes: methyl-CpG binding (6); purine nucleotide binding (1603); pyrimidine nucleotide binding (1); cyclic nucleotide binding (14); ribonucleotide binding (1572); flavin adenine dinucleotide binding (48)
Aspect: molecular function
Further genes annotated only to more specific terms: 891
Evidence codes: IBA biological aspect of ancestor; IEA electronic annotation; ISS sequence or structural similarity

Genes annotated directly (2):
- chd1l (chromodomain helicase DNA binding protein 1 like): enables, ISS; IBA
- chfr (checkpoint with forkhead and ring finger domains, E3 ubiquitin protein ligase): enables, ISS

Genes annotated directly: enables, IEA (782):
si:dkey-112g5.3, si:dkey-165e24.1, mknk1, pimr157, ptk2ba, rimkla, kifc3, si:ch73-60h1.1, mylk5, atp2b1a, si:dkey-26i13.8, nek10, si:ch211-195b13.1, ripk3, mov10l1, pimr135, si:ch211-194e1.9, kif9, haspin, qars1, gars1, pimr148, cdk10, atp2c1, pals2a,
lrrk2, si:ch211-181d7.2, atp13a1, ntrk2a, si:dkey-240n22.1, pimr146, map3k21, sars2, pimr158, pimr129, pimr48, mpp4a, dlg3, tap1, pimr151, abcg8, mpp3b, zgc:162952, zranb3, dalrd3, nod1, si:dkey-265c15.9, rad51, si:dkey-192d15.2, kif16ba,
snrka, si:ch211-220i18.4, pimr145, sik2a, pimr179, ddx41, pals1b, cars2, pimr211, si:ch211-108d22.2, camk1gb, prkcq, bmpr2a, nlrp16, atp1a3a, epha4l, kif5c, si:ch211-236p5.2, si:ch211-226o13.1, ddx23, camk2b1, si:cabz01066312.1, magi3a, tnika, obscna,
abcg2c, srpk2, si:cabz01083442.1, atrx, zgc:86598, ulk2, ephb1, mylk4a, zmp:0000000896, ino80, atp10d, kif21a, csnk1g2a, zgc:174180, map3k22, si:cabz01015815.1, pdgfrb, pimr138, pimr153, epha2b, pimr214, eif2ak3, si:dkey-58b18.7, hipk2, atp8b1,
recql, si:dkey-121n8.7, ntrk2b, limk2, map4k3a, rad54b, aarsd1, yars1, smarcal1, si:dkey-51d8.3, abcc9, nlrp3l, pimr124, tap2a, dhx29, kif13ba, pimr156, mst1ra, si:dkey-222h21.11, pimr84, ddx42, fancm, gfod2, pkn1b, prkaa1,
si:ch73-233m11.2, si:ch211-15j1.5, si:dkey-59l11.10, mccc1, nlrc10, si:dkey-121n8.5, nt5c1aa, pimr63, itk, impdh1b, kif20bb, pimr58, cdk14, brsk1b, mylka, si:ch211-145h19.2, kif5ba, irak4, slka, cdk6, prkg2l, mapk3, tyk2, cdk18, acacb,
abch1, vrk2, matk, kif26ba, si:zfos-364h11.1, chd4a, polq, epha3, dhx15, snrnp200, si:dkey-156k2.1, acvr1l, nt5e, grk5, abca5, map2k4a, gfod1, si:dkey-222h21.10, dclk2b, pimr71, clk4a, pimr213, impdh1a, pak1, sik3,
mpp4b, wu:fc97h11, dyrk1ab, srcap, nek5, chd9, tlk1a, ddx4, dyrk2, si:ch211-191a16.2, cdc42bpab, wu:fb13g09, epha6, pimr94, pimr140, ythdc2, nlrc11, abcf2a, ntrk3a, stk25b, tesk1a, si:dkey-28b4.8, epha8, cdc42bpaa, kif2c,
hfm1, si:ch211-257p13.3, bmpr1ab, si:ch211-256m1.8, si:dkey-7i4.1, phkg1b, pimr46, prkcaa, nuak2, cdk12, kif5aa, ddx61, kif13a, abcc8, cdk21, brip1, smarca5, si:dkey-27n6.1, atp9b, stk39, si:ch211-149a19.3, dyrk4, si:dkey-240h12.4, kif1ca, pimr147,
atp2a3, mark3b, sars1, magi2b, ddx52, map3k10, ephb2b, prkg3, kif1b, grk4, ep400, mapk13, uhmk1, taok2a, cdk16, twnk, si:ch73-40a2.1, si:dkey-211e20.8, tnk2a, kif2a, mertka, dclk2a, tars3, dclk1a, stk38l,
pimr142, dhx58, nek3, si:ch211-151m7.3, pimr55, hipk3a, nt5c1ab, sik2b, pask, pkn2a, ntrk1, erbb4b, aars2, si:ch211-197e7.1, tgfbr2b, pimr50, abcd4, abcb11b, magi1b, adss1, pimr188, cdk17, abcf3, lmtkb, fes,
pimr141, si:ch211-171h4.3, spegb, si:ch211-237a4.2, si:ch73-375g18.1, ddx20, abcg2a, mark2b, dhx32b, recql5, pip5k1cb, pimr193, ddx24, si:ch211-57m13.9, acaca, si:dkey-222h21.5, kifc1, si:dkey-8e10.3, ddx6, pimr127, mst1rb, wars1, mark3a, magixb, tnni3k,
ddx31, rps6ka3a, abca1a, helq, si:dkey-11n14.1, atp2b3b, abcc6a, nlrc8, si:ch211-278p9.1, pimr150, abcc13, si:dkey-51d8.1, kif26aa, abcc10, map3k9, pkn3, kif25, atp8b2, pimr81, nlrc3, chd1, map3k19, taok3a, si:dkey-230i18.2, kif13bb,
dlg5b.1, nim1ka, atp2a2a, brsk1a, igf1ra, atp9a, caska, magi1a, nlrp12l, tjp3, stk17a, si:ch211-122l14.5, map3k3, mark2a, si:dkey-222h21.3, acvr1bb, si:ch211-22k7.9, ddx10, kif1aa, ephb2a, si:dkeyp-77c4.1, plk3, csnk2a2b, map3k1, pip5k1bb,
erbb4a, si:ch211-15j1.1, nuak1b, irak1, pimr47, si:ch211-114l13.13, abcc1, camk2a, abcd2, kif5ab, acvr1c, nlrx1, si:ch211-227p7.5, prkg1b, dqx1, pimr123, nuak1a, lats2, prkg1l, cdc7, wee1, grk3, akt3b, prkd2, atp2a1l,
impdh2, abcc6b.2, ddx39b, dhx33, adss2, abcb10, pole, si:dkey-118k5.3, gsk3bb, tec, pkn1a, ddx3xa, kif14, cenpe, pimr144, slkb, si:dkey-26m3.3, csnk1g2b, smarca1, guk1a, stk24b, mapk15, abcc12, camkk1a, pola1,
wrn, acvrl1, si:dkey-61p9.9, adss2l, map3k2, si:dkey-80c24.1, tjp1a, mapk7, prkcg, grk6, pimr169, abca1b, csf1rb, mark4b, pcxb, camk1a, magixa, abcf2b, dyrk1b, clk2a, atrxl, plk2a, ighmbp2, dhx8, rps6kb1a,
ddx21, rps6ka5, acvr1ba, lmtk3, prkx, taok2b, nlrc6, camk2g2, kif19, pimr82, ddx39aa, atp13a3, pimr51, mpp3a, map3k7, kalrna, abca2, cad, rps6ka2, kif5bb, erbb3a, kif6, fer, map3k15, mpp2a,
si:ch211-278p9.3, atp8a2, si:ch211-207e19.2, si:dkey-16p6.1, srms, pimr154, chd7, si:ch211-232d10.1, vars1, prkcab, stk25a, tnk2b, kifl, myo3a, hunk, abca7, dhx37, atp11b, abcg2d, si:dkey-222h21.6, tars2, chd3, nt5c1bb, mark1, pimr132,
srpk3, zmp:0000000653, syk, abcc4, eif2ak4, mpp2b, prkacba, farsa, lrguk, clk4b, kif20ba, caskb, si:dkey-286j17.4, si:ch211-165a10.2, abcb11a, eprs1, si:ch73-236c18.2, raf1b, ddx5, srpk1b, ciita, brsk2a, pip5k1ca, nlrp3, fgfr1b,
abcb9, hltf, atp8a1, tjp1b, prkd3, pip5k1ab, rad54l2, pimr167, ptk6a, si:dkey-222h21.9, chd2, si:dkey-151g22.1, rock2a, kif17, pimr133, si:ch211-133h13.1, rmi1, tnikb, map4k3b, polr2d, stk38b, nim1kb, recql4, pak6b, mylk4b,
myo3b, mark4a, tgfbr2l, ddx3xb, yrk, rev3l, pimr172, zgc:174944, erbb3b, tap2t, si:ch211-194e1.7, pimr100, dapk3, nlk2, sgk2b, mars2, kif21b, epha7, map4k1, si:ch211-199m9.1, taok1b, abcb6a, pak5, nek1, nlrc9,
iars2, si:dkey-165o8.1, limk1b, grk5l, dhx40, dlg5a, si:ch211-212k18.6, map2k4b, hck, pip5k1ba, si:ch73-50f9.4, pip4k2cb, rps6ka3b, prkd1, tnk1, dhx30, nlrc5, cdc42bpb, si:rp71-1l17.1, atp10a, hipk1b, prkg2, cps1, hipk3b, si:ch211-233m11.1,
si:dkey-93l1.6, cars1, ttf2, zgc:113162, prkcdb, pimr64, eif2ak1, prkceb, pnck, magi2a, pip5k1aa, blm, kif3ca, pimr131, si:ch73-236c18.7, pals2b, dhx36, si:dkeyp-123a12.2, si:dkeyp-100h4.1, nek6, si:dkey-121n8.8, stk33, ntrk3b, si:dkey-29j8.1, abca4b,
rps6ka1, raf1a, abl2, nlrb5, kif26ab, abca12, atp8b5a, pimr190, atp2b1b, mars1, sbno2a, zgc:194906, taok1a, ros1, nars1, si:dkey-124l13.1, stard9, cdk19, si:dkey-248f6.3, dapk1, prkg1a, lars1b, bmpr1ba, kif11, abcc3,
kif23, mink1, yars2, csnk2a4, kitb, pimr52, rps6ka4, pimr201, si:zfos-2326c3.2, si:dkey-71l4.4, dhx35, atp8b3, brsk2b, dapk2a, si:ch211-196h16.4, si:dkey-23k10.2, atp7b, si:cabz01069012.2, nek7, kif20a, pikfyve, si:dkey-58i8.5, pimr130, si:ch211-236p5.3, pimr93,
dyrk3, atp10b, exosc10, prkchb, si:ch73-168d20.1, txk, abcg4a, kif16bb, pimr54, hipk1a, kif3cb, si:dkeyp-4c4.1, gsk3ba, pip4k2ab, eif4a2, atp2a2b, magi3b, tesk1b, kif1ab, chd5, cdk4, si:dkey-82i20.1, atp11a, ttbk2b, si:ch211-27e6.1,
dars2, ercc6l2, nlrc7, si:ch73-212p10.2, ek1, chd6, pak6a, csnk2a1, pimr80, camk1b, atp11c, rock1, ptk2ab, prkacaa, si:dkey-72l17.5, stk36, mylk2, abca3b, iars1, prkcea, pak4, chd4b, ttbk1a, camkk2, braf,
si:ch211-1i11.3, pimr136, prkaa2, atp8b4, dhx34, rock2b, axl, frk, rps6kal, chek1, si:ch211-191a16.5, aars1, si:ch73-340m8.2, smarca2, btaf1, pimr175, dhx9, si:ch211-255g12.8, ercc6, pcxa, pip5kl1, pimr115, si:dkey-13n15.11, dlg4a, si:ch73-24k9.2,
dclk3, igf1rb, gsk3aa, smarca4b, dhx57, tjp2a, mpp1, pim3, ttbk2a, si:ch73-236c18.6, skic2, blk, si:ch211-198e20.10, pimr199, map3k4, kif28, wu:fc43d05, jak3, ddx17, crcp, abcc8b, abl1, nlrp3l2, gmps, camk2g1,
kif15, epha4b, ripk4, mylkb, map3k5, insra, cita, ttbk1b, btk, zmp:0000001020, abcb6b, triob, dhx32a, si:ch211-278p9.2, wars2, ears2, dlg4b, map4k5, si:ch73-383l1.1, si:ch211-196h16.5, tgfbr2a, si:dkey-222h21.1, atp2b3a, si:ch211-15j1.4, pimr134,
atp2b2, ddx43, tjp2b, kif3a, prkd4, atp8b5b, ulk1b
